Organism: Xenopus tropicalis
Source: Gene Ontology annotations
Aspect: biological process
Evidence codes: IBA biological aspect of ancestor; IEA electronic annotation; ISS sequence or structural similarity

Genes annotated directly (7):
- aktip (AKT interacting protein): acts upstream of or within, ISS
- ankrd27 (ankyrin repeat domain 27): involved in, IBA
- becn1 (beclin 1, autophagy related): acts upstream of or within, ISS
- fhip1b (FHF complex subunit HOOK interacting protein 1B): involved in, IBA
- ptpn23 (protein tyrosine phosphatase, non-receptor type 23): involved in, IBA
- snx16 (sorting nexin 16): acts upstream of or within, IEA | involved in, IBA
- wdr91 (WD repeat domain 91): acts upstream of or within, IEA; ISS | involved in, IBA

GO term: early endosome to late endosome transport
The directed movement of substances, in membrane-bounded vesicles, from the early sorting endosomes to the late sorting endosomes.
Identifier: GO:0045022
Parent terms: is a vesicle-mediated transport between endosomal compartments
